# root regeneration

Organism: Arabidopsis thaliana
Source: Gene Ontology annotations
Aspect: biological process
Evidence codes: IEP expression pattern; IMP mutant phenotype

The the regeneration process by which a damaged or lost root regrows or re-differentiates. This process may occur via de-differentiation and subsequent reprogramming of somatic cells or activation of existing undifferentiated (meristematic) cells to form a new root meristem and subsequently new root.

Genes annotated directly (4):
- AOP2 (miscRNA): involved in, IEP PMID:35605192
- ABR1 (Integrase-type DNA-binding superfamily protein): acts upstream of or within, IMP PMID:31649122
- RRTF1 (redox responsive transcription factor 1): acts upstream of or within, IMP PMID:31649122
- ATXR2 (histone-lysine N-methyltransferase ATXR2): acts upstream of or within positive effect, IMP PMID:29517958

Identifier: GO:0062211
Parent terms: is a regeneration; is a root development
